Organism: Drosophila melanogaster
Source: Gene Ontology annotations
Aspect: molecular function
Evidence codes: IEA electronic annotation; ISS sequence or structural similarity

Genes annotated directly (4):
- Dh31-R: enables, IEA; ISS PMID:10908591; ISS PMID:12163486
- Dh44-R1: enables, ISS PMID:12163486
- Dh44-R2: enables, ISS PMID:12163486
- hec (hector): enables, IEA; ISS PMID:10908591; ISS PMID:12163486

GO term: calcitonin receptor activity
Combining with calcitonin and transmitting the signal across the membrane by activating an associated G-protein; promotes the exchange of GDP for GTP on the alpha subunit of a heterotrimeric G-protein complex.
Identifier: GO:0004948
Parent terms: is a calcitonin family receptor activity
